# OSR2 (odd-skipped related transciption factor 2) (part 2 of 2)

Organism: Homo sapiens
Source: TFLink, small- and large-scale evidence

Targets, continued:
MVP, MXD1, MXD3, MXI1, MXRA7, MYC, MYCBP, MYCBP2, MYCL, MYG1, MYH14, MYH2, MYH9, MYL6, MYL6B, MYLIP, MYO10, MYO18A, MYO1A, MYO1B, MYO1C, MYO1D, MYO1E, MYO5C, MYOCD,
MYOM2, MYOM3, MYRIP, MYZAP, MZT1, N4BP1, N4BP2L1, NAA16, NAA20, NAA35, NAA38, NAA60, NAALAD2, NAB1, NAB2, NABP2, NACA, NACC2, NADK, NADK2, NAE1, NAGA, NAGK, NAGLU, NAP1L1,
NAP1L2, NAPA, NARF, NAT10, NAT14, NAV2, NBAS, NBEA, NBEAL2, NBN, NBPF11, NBR1, NCALD, NCAM1, NCBP2, NCBP2AS2, NCBP2L, NCBP3, NCDN, NCLN, NCOA2, NCOA3, NCOA7, NCOR1, NCOR2,
NCR2, NCR3LG1, NCSTN, NDC1, NDE1, NDEL1, NDFIP2, NDRG4, NDST1, NDST3, NDST4, NDUFA11, NDUFA12, NDUFAF1, NDUFB1, NDUFB11, NDUFB3, NDUFS2, NDUFS7, NECAP1, NEDD4, NEDD4L, NEFL, NEGR1, NEK11,
NEK2, NEK7, NEK8, NELFA, NELFE, NELL1, NEMP1, NEO1, NEURL4, NEUROG1, NEUROG2, NEXMIF, NF2, NFAT5, NFATC2, NFATC3, NFATC4, NFE2, NFE2L2, NFIA, NFIB, NFIC, NFKB1, NFKBIB, NFU1,
NFX1, NFYA, NFYC, NGLY1, NGRN, NHERF2, NHLRC3, NHSL1, NHSL3, NID2, NIM1K, NIN, NINJ2, NIPAL1, NIPBL, NIPSNAP2, NKAIN2, NKAPD1, NKIRAS2, NKPD1, NKX2-2, NLGN1, NLRP1, NMB, NME1,
NME2, NME5, NME7, NMNAT1, NOA1, NOC4L, NOD1, NOL3, NOL4, NOL4L, NOLC1, NOP16, NOS1AP, NOTCH1, NOXA1, NOXO1, NPAS3, NPAT, NPC1, NPEPPS, NPHP4, NPLOC4, NPNT, NPRL3, NPW,
NR0B2, NR1H2, NR2F1, NR3C1, NR3C2, NR4A1, NR4A2, NR4A3, NR6A1, NRARP, NRAS, NRCAM, NRDC, NREP, NRF1, NRG2, NRIP1, NRN1L, NRP1, NRP2, NRSN2, NRXN3, NSA2, NSG2, NSMCE1,
NSMCE2, NSMCE3, NSMCE4A, NSUN2, NSUN3, NSUN4, NSUN6, NT5C2, NT5DC2, NT5DC3, NTAN1, NTAQ1, NTN3, NTN4, NTNG1, NTNG2, NTRK2, NUAK1, NUB1, NUDCD1, NUDT10, NUDT17, NUDT18, NUDT4, NUDT4B,
NUDT6, NUDT7, NUF2, NUMA1, NUP133, NUP155, NUP35, NUP42, NUP43, NUP50, NUP54, NUP88, NUTF2, NVL, NXN, OAF, OARD1, ODAPH, ODR4, OGDH, OGFOD2, OGFRL1, OGG1, OGT, OLA1,
OLFM3, OLIG1, OLIG2, ONECUT2, OR2I1, ORAI1, ORC2, ORC4, ORMDL1, ORMDL3, OS9, OSBP2, OSBPL10, OSBPL1A, OSBPL7, OSBPL8, OSBPL9, OSCP1, OSER1, OSGEPL1, OSGIN2, OSR1, OTUB1, OTUD7B, OVOL2,
OXCT1, OXLD1, P2RX6, P3H4, P4HA1, P4HB, PACRGL, PACS1, PACSIN2, PACSIN3, PADI1, PADI2, PAFAH1B3, PAFAH2, PAICS, PAIP2B, PAK1, PAK3, PAK5, PAK6, PALLD, PALM2AKAP2, PALM3, PAM, PAMR1,
PANK2, PANO1, PAOX, PAPLN, PAPSS2, PAQR4, PARD3B, PARK7, PARN, PARP1, PARP10, PARP12, PARP2, PARP6, PARP8, PAWR, PAX2, PAX6, PAXBP1, PBK, PBLD, PBRM1, PBX1, PBX3, PCBD2,
PCBP2, PCCA, PCDH19, PCDH7, PCDH8, PCDH9, PCDHAC2, PCED1B, PCF11, PCGF2, PCGF5, PCID2, PCIF1, PCM1, PCMT1, PCNX3, PCOLCE, PCSK1, PCSK5, PCSK7, PCYT1A, PDAP1, PDCD10, PDCD2, PDCD6,
PDCD6IP, PDCL, PDCL3, PDE11A, PDE12, PDE1A, PDE1B, PDE2A, PDE4A, PDE4B, PDE4D, PDE5A, PDE6D, PDE7A, PDGFB, PDHA1, PDHB, PDIA2, PDIA4, PDIA5, PDK1, PDK3, PDK4, PDLIM5, PDLIM7,
PDP1, PDSS2, PDXDC1, PDXK, PDZD2, PDZD7, PDZD8, PDZRN3, PEBP1, PEF1, PELP1, PEPD, PER1, PERM1, PEX12, PEX13, PEX19, PEX2, PEX26, PEX5L, PEX6, PFAS, PFDN1, PFKFB4, PFKL,
PFN2, PGAM5, PGBD1, PGBD4, PGBD5, PGD, PGK1, PGM2, PGS1, PHACTR3, PHACTR4, PHB1, PHF10, PHF12, PHF13, PHF19, PHF21A, PHF23, PHF3, PHF8, PHKA1, PHLDA1, PHLDB1, PHLPP1, PHOSPHO1,
PHPT1, PHRF1, PHTF1, PI4K2A, PIAS1, PICK1, PIDD1, PIERCE1, PIERCE2, PIF1, PIGB, PIGBOS1, PIGL, PIGM, PIGP, PIGQ, PIGS, PIGV, PIH1D2, PIK3AP1, PIK3CA, PIK3IP1, PIK3R1, PIK3R3, PIK3R4,
PIM1, PIM2, PIN4, PINLYP, PIP4P1, PIP4P2, PIP5KL1, PISD, PITPNM2, PITX1, PITX2, PIWIL2, PJA1, PKD2L2, PKIA, PKIB, PKIG, PKM, PKMYT1, PKP2, PLA2G6, PLAC8, PLAT, PLAU, PLAUR,
PLCB2, PLCH1, PLCXD1, PLCXD2, PLD1, PLD2, PLD3, PLEC, PLEKHA5, PLEKHA6, PLEKHB1, PLEKHB2, PLEKHF1, PLEKHG1, PLEKHG3, PLEKHG4B, PLEKHG5, PLEKHH3, PLEKHM3, PLK1, PLK3, PLOD1, PLOD2, PLPP1, PLPP3,
PLPP4, PLPP5, PLPPR2, PLS1, PLSCR1, PLXDC1, PLXNA1, PLXNA2, PM20D2, PMAIP1, PMEL, PMEPA1, PML, PMS1, PMVK, PNCK, PNISR, PNMA2, PNMT, PNPLA7, PNPLA8, PNRC2, POC1B, POC5, POFUT3,
POGLUT2, POGZ, POLA1, POLA2, POLB, POLG, POLG2, POLH, POLI, POLM, POLR1C, POLR1D, POLR1E, POLR2A, POLR2B, POLR2H, POLR2I, POLR2J3, POLR2K, POLR3B, POLR3C, POLR3F, POLR3G, POLR3K, POMT1,
POP1, POP4, POU2F1, POU2F2, POU3F2, POU6F2, PPA2, PPARG, PPAT, PPCDC, PPCS, PPEF1, PPFIA3, PPFIBP2, PPIB, PPIC, PPIH, PPIL3, PPIP5K2, PPM1H, PPM1K, PPM1L, PPOX, PPP1CA, PPP1CC,
PPP1R10, PPP1R11, PPP1R12A, PPP1R15A, PPP1R16A, PPP1R18, PPP1R35, PPP1R3D, PPP1R3E, PPP1R3F, PPP2R1B, PPP2R2B, PPP2R3C, PPP2R5C, PPP4R1, PPP4R3A, PPP4R4, PPT1, PPT2, PPWD1, PRADC1, PRAME, PRC1, PRCD, PRDM10,
PRDM11, PRDM2, PRDX5, PRELID1, PRELID2, PRELID3A, PREX1, PRICKLE3, PRIM2, PRKAB1, PRKACA, PRKACB, PRKAG1, PRKAG2, PRKAR1A, PRKCH, PRKCQ, PRKRA, PRMT2IP, PRMT5, PRMT7, PRNP, PROCR, PROM1, PRORP,
PROS1, PROSER1, PROSER2, PROSER3, PRP4K, PRPF18, PRPF3, PRPF31, PRPF38A, PRPF40B, PRPH, PRPS2, PRPSAP1, PRR13, PRR14, PRR15, PRR15L, PRR3, PRRG4, PRRT1, PRRT2, PRSS22, PRSS23, PRUNE2, PRXL2A,
PRXL2B, PSCA, PSD, PSD3, PSG4, PSIP1, PSKH2, PSMB1, PSMB2, PSMB3, PSMC1, PSMC3IP, PSMD4, PSMD8, PSMD9, PSME3, PSME3IP1, PSMG1, PSMG2, PSMG3, PSORS1C1, PSPH, PSTPIP2, PTCD1, PTCH1,
PTEN, PTGER2, PTGIS, PTGR1, PTGR2, PTK2, PTK2B, PTK7, PTMS, PTP4A1, PTP4A2, PTPA, PTPN1, PTPN13, PTPN14, PTPN21, PTPN23, PTPN4, PTPRB, PTPRD, PTPRF, PTPRG, PTPRJ, PTPRK, PTPRM,
PTPRN2, PTPRR, PUM1, PUM2, PUM3, PURA, PUS10, PWP1, PWWP3A, PXMP4, PXN, PYCR2, PYCR3, PYGL, PYROXD1, PYURF, QSER1, QTGAL, QTRT1, R3HCC1, R3HDM2, R3HDM4, RAB11A, RAB12, RAB14,
RAB24, RAB26, RAB27A, RAB2A, RAB30, RAB31, RAB37, RAB3D, RAB3IL1, RAB5B, RAB7A, RAB7B, RAB8A, RAB9A, RABEPK, RABGAP1L, RABGGTA, RAC1, RAD1, RAD18, RAD23B, RAD51B, RAD52, RAD9B, RAE1,
RAET1L, RAG2, RAI1, RAI14, RALB, RALGAPA1, RALGPS2, RALY, RANBP1, RANBP10, RANBP3, RANBP3L, RANGRF, RAP1GAP, RAP2B, RAPGEF3, RAPGEF6, RAPH1, RARA, RARB, RASA1, RASAL2, RASD1, RASEF, RASGEF1B,
RASIP1, RASL11A, RASSF6, RASSF7, RBBP5, RBBP6, RBBP8, RBBP9, RBFOX2, RBL1, RBM10, RBM18, RBM20, RBM22, RBM23, RBM27, RBM28, RBM33, RBM34, RBM39, RBM42, RBM45, RBM47, RBM4B, RBM7,
RBM8A, RBMS1, RBPJ, RC3H1, RC3H2, RCAN1, RCAN2, RCAN3, RCBTB1, RCC1, RCN1, RCOR1, RDM1, RDX, REEP1, REEP2, REEP3, REEP5, REL, RELA, REPIN1, RERE, RESF1, REST, RETSAT,
REV1, REV3L, RFC1, RFESD, RFFL, RFK, RFTN1, RFWD3, RFX2, RFX4, RGL2, RGS14, RGS20, RGS4, RGS5, RGS7, RGS8, RHBDF1, RHBDL1, RHEB, RHEBL1, RHOBTB1, RHOBTB2, RHOBTB3, RHOC,
RHOF, RHOJ, RHOT1, RHPN2, RIC1, RIC8A, RIDA, RIGI, RILP, RIMS2, RIMS3, RINL, RIOK1, RIOK3, RIT1, RITA1, RLIG1, RMDN3, RMND1, RMND5B, RNASE4, RNASE8, RNF10, RNF103, RNF11,
RNF115, RNF121, RNF128, RNF144B, RNF145, RNF168, RNF182, RNF185, RNF19A, RNF207, RNF214, RNF215, RNF216, RNF217, RNF220, RNF38, RNF41, RNF43, RNF44, RNPEP, RNPEPL1, RO60, ROBO1, ROCK1, ROR1,
RORA, RP1L1, RP9, RPA1, RPA2, RPAIN, RPF1, RPF2, RPGR, RPGRIP1L, RPH3AL, RPL22L1, RPL23, RPL23A, RPL26, RPL27, RPL27A, RPL36A, RPL37, RPL41, RPLP0, RPN2, RPRD2, RPS19BP1, RPS27,
RPS27L, RPS29, RPS6KA1, RPS6KA5, RPS6KA6, RPS6KC1, RPSA, RPUSD4, RRAS, RRAS2, RRP1B, RRP36, RSBN1, RSPH14, RSPH3, RSRP1, RSU1, RTCA, RTL8B, RTN4, RUBCNL, RUFY1, RUFY3, RUNDC3A, RUNDC3B,
RUNX1, RUNX2, RUSC1, RUSF1, RUVBL1, RWDD2B, RXFP4, RXRB, RYR1, RYR2, S100A10, S100A11, S100A2, S100A4, S100PBP, S1PR5, SACK1D, SACK1E, SACK1G, SACM1L, SAG, SALL1, SALL2, SAMD11, SAMD14,
SAMD4A, SAMD4B, SAMD9, SAR1B, SARAF, SART3, SASH1, SAT1, SATB1, SATB2, SAV1, SAXO2, SAXO5, SBNO1, SCAI, SCAMP1, SCAMP3, SCAMP5, SCAND1, SCARB1, SCD, SCFD1, SCG5, SCGB1D2, SCGB2A1,
SCLT1, SCN1B, SCN4B, SCN7A, SCN8A, SCNM1, SCO2, SCOC, SCP2, SCPEP1, SCRN3, SCUBE2, SDC1, SDC2, SDC3, SDE2, SEC13, SEC14L1, SEC22B, SEC23B, SEC24A, SEC24D, SEC31A, SECISBP2L, SELENBP1,
SELENOK, SELENOM, SELENOO, SELENOW, SELPLG, SEM1, SEMA3A, SEMA3C, SEMA3D, SEMA3E, SEMA4C, SEMA5B, SEMA6A, SEMA6D, SEMA7A, SENP6, SEPHS1, SEPSECS, SEPTIN1, SEPTIN10, SEPTIN5, SEPTIN8, SEPTIN9, SERF2, SERINC4,
SERPINB1, SERPINB8, SERPINF1, SERPINI1, SERTAD1, SERTAD2, SERTAD3, SERTAD4, SESN1, SESN3, SETD1B, SETD2, SETD3, SETD5, SETD7, SETDB1, SETDB2, SEZ6L2, SF3A3, SF3B5, SFN, SFR1, SFRP4, SFSWAP, SFTPC,
SFXN2, SFXN3, SFXN5, SGK1, SGK3, SGMS2, SGPL1, SGSM1, SGTB, SH2B1, SH2B2, SH2D5, SH2D7, SH3BGRL3, SH3BP2, SH3GL1, SH3GLB1, SH3PXD2A, SH3RF1, SH3RF2, SHANK2, SHC4, SHFL, SHISA5, SHISA7,
SHISA8, SHKBP1, SHOC2, SHQ1, SHROOM3, SHTN1, SIAH1, SIK2, SIK3, SIMC1, SIN3A, SINHCAF, SIPA1, SIRAL1, SIRAL2, SIRT2, SIRT6, SIX1, SIX5, SKA3, SKAP1, SKAP2, SKI, SKIC2, SKIC3,
SKIC8, SKIDA1, SKP1, SLC10A7, SLC11A2, SLC12A2, SLC12A6, SLC12A8, SLC12A9, SLC16A10, SLC16A11, SLC16A13, SLC16A2, SLC16A3, SLC16A6, SLC16A9, SLC17A5, SLC19A2, SLC1A1, SLC1A4, SLC1A5, SLC20A1, SLC20A2, SLC22A2, SLC22A4,
SLC23A2, SLC25A10, SLC25A12, SLC25A13, SLC25A14, SLC25A15, SLC25A16, SLC25A22, SLC25A25, SLC25A29, SLC25A30, SLC25A35, SLC25A36, SLC25A37, SLC25A39, SLC25A44, SLC25A45, SLC25A6, SLC26A11, SLC27A3, SLC29A1, SLC2A1, SLC2A4RG, SLC2A7, SLC30A10,
SLC30A6, SLC30A7, SLC35A5, SLC35D1, SLC35D4, SLC35E1, SLC35F1, SLC35F2, SLC36A1, SLC38A2, SLC39A11, SLC39A13, SLC39A14, SLC39A2, SLC39A3, SLC39A7, SLC3A2, SLC41A1, SLC41A2, SLC44A1, SLC46A1, SLC48A1, SLC49A4, SLC4A11, SLC4A7,
SLC4A8, SLC50A1, SLC5A3, SLC5A5, SLC66A1, SLC66A2, SLC66A3, SLC67A2, SLC68A1, SLC6A15, SLC6A6, SLC6A8, SLC71A1, SLC7A1, SLC7A11, SLC7A2, SLC7A6, SLC7A6OS, SLC7A7, SLC7A8, SLC8A2, SLC9A1, SLC9A7, SLC9A8, SLC9B1,
SLC9D1, SLCO3A1, SLFN5, SLFNL1, SLMAP, SLTM, SLX4IP, SLX9, SMAD1, SMAD3, SMAD4, SMAD5, SMAD6, SMAD7, SMAP1, SMAP2, SMARCAD1, SMARCC2, SMARCD3, SMARCE1, SMC3, SMC5, SMCO4, SMCR8, SMG1,
SMG5, SMG7, SMG8, SMIM10, SMIM10L1, SMIM12, SMIM14, SMIM29, SMIM30, SMNDC1, SMOC1, SMPDL3B, SMTNL2, SMUG1, SMYD4, SNAI2, SNAPC2, SNAPC5, SND1, SNRNP25, SNRNP35, SNRNP40, SNRPB, SNRPB2, SNTA1,
SNU13, SNX1, SNX10, SNX11, SNX12, SNX24, SNX25, SNX27, SNX29, SNX3, SNX4, SNX7, SOAT1, SOCS2, SOD2, SOHLH2, SON, SORBS1, SORBS3, SORT1, SOS1, SOWAHC, SP2, SP3, SP7,
SP8, SP9, SPAG1, SPAG17, SPAG4, SPAG5, SPAG8, SPAG9, SPAST, SPATA13, SPATA2, SPATA20, SPATA2L, SPATA6, SPATA7, SPATS2L, SPECC1, SPEF1, SPEF2, SPEN, SPG11, SPHK1, SPICE1, SPIN3, SPINK13,
SPNS1, SPOPL, SPOUT1, SPP1, SPRED2, SPRY2, SPRYD7, SPSB1, SPSB2, SPSB4, SPTB, SPTBN1, SPTBN5, SPTSSB, SQLE, SQSTM1, SRA1, SRBD1, SRCAP, SRD5A1, SREBF1, SREK1, SRFBP1, SRGAP3, SRP54,
SRP72, SRRM1, SRRM5, SRSF1, SRSF11, SRSF12, SRSF5, SSBP1, SSBP2, SSBP3, SSBP4, SSH1, SSH2, SSR1, SSTR5, SSX2IP, ST13, ST20, ST6GALNAC2, ST7, ST7L, ST8SIA2, ST8SIA6, STAC, STAG2,
STAMBPL1, STAP2, STARD4, STARD7, STAT1, STAT3, STAT6, STC1, STC2, STEAP3, STIL, STIM1, STIP1, STK11IP, STK16, STK17A, STK17B, STK25, STK32C, STK35, STK4, STK40, STKLD1, STMN4, STMND1,
STOML1, STOML2, STON2, STOX2, STPG2, STRA6, STRADB, STRC, STRIP2, STRN, STRN3, STT3A, STUB1, STX16, STX16-NPEPL1, STX18, STX3, STX4, STX8, STXBP4, STXBP5, STXBP5L, STXBP6, SUB1, SUCO,
SUGCT, SUGT1, SULF1, SULF2, SULT1C2, SULT2B1, SULT6B1, SUMO1, SUN2, SUPT20H, SUPT3H, SUPT5H, SUSD1, SUSD4, SUV39H1, SVIL, SVOP, SYBU, SYCP2L, SYDE2, SYNCRIP, SYNE1, SYNE2, SYNGR2, SYNGR3,
SYNJ1, SYNPO, SYNRG, SYTL1, TAB1, TAB2, TACC1, TACC2, TACC3, TACO1, TACR1, TADA1, TAF1, TAF13, TAF1A, TAF1D, TAF2, TAF4B, TAF6, TAGLN2, TANC1, TAOK1, TARDBP, TARS1, TARS2,
TASOR, TBC1D1, TBC1D10A, TBC1D14, TBC1D16, TBC1D2, TBC1D22B, TBC1D30, TBC1D4, TBC1D5, TBC1D8, TBC1D8B, TBCA, TBCB, TBCD, TBK1, TBL1X, TBP, TBPL1, TBX3, TBX6, TC2N, TCAF1, TCAP, TCEAL4,
TCERG1, TCF19, TCF4, TCF7L2, TCIRG1, TCP1, TCP11L2, TCTN1, TDH, TDP1, TDRKH, TEAD3, TEAD4, TECPR1, TECPR2, TECR, TEDC1, TEF, TEFM, TEN1, TENM4, TENT4A, TENT4B, TERF2IP, TES,
TESK2, TEX10, TEX46, TFAP4, TFB2M, TFCP2, TFPT, TGFBI, TGFBR2, TGIF1, THADA, THAP1, THAP10, THAP5, THAP7, THBS3, THEM4, THOC2, THOC5, THRA, THRAP3, THUMPD3, TIAL1, TIAM1, TIAM2,
TIGAR, TIMM50, TIMM9, TIMMDC1, TIMP1, TIMP2, TINF2, TIPARP, TIPIN, TJP1, TJP2, TJP3, TLCD1, TLCD3B, TLCD4, TLCD4-RWDD3, TLE1, TLE2, TLE3, TLE4, TLE5, TLE6, TLK1, TLK2, TLL2,
TLN2, TLNRD1, TLR5, TLX1, TLX3, TM7SF3, TM9SF1, TM9SF3, TM9SF4, TMA16, TMBIM1, TMBIM4, TMBIM6, TMC7, TMCC3, TMED1, TMED2, TMEFF2, TMEM100, TMEM101, TMEM102, TMEM105, TMEM109, TMEM11, TMEM116,
TMEM120A, TMEM120B, TMEM123, TMEM126A, TMEM127, TMEM129, TMEM130, TMEM131L, TMEM132B, TMEM141, TMEM145, TMEM147, TMEM14C, TMEM150C, TMEM161B, TMEM164, TMEM167B, TMEM181, TMEM182, TMEM184A, TMEM191C, TMEM198, TMEM205, TMEM214, TMEM217,
TMEM219, TMEM242, TMEM243, TMEM248, TMEM255A, TMEM258, TMEM259, TMEM260, TMEM267, TMEM33, TMEM35B, TMEM38B, TMEM50A, TMEM50B, TMEM52, TMEM59L, TMEM62, TMEM63B, TMEM65, TMEM79, TMEM87B, TMEM9, TMEM94, TMIGD1, TMOD1,
TMPO, TMSB10, TMSB15A, TMSB15B, TMT1A, TMT1B, TMTC2, TMTC4, TMX3, TNC, TNFAIP2, TNFAIP3, TNFAIP8, TNFRSF10B, TNFRSF19, TNFRSF9, TNIK, TNIP1, TNK2, TNKS, TNNT1, TNPO1, TNPO3, TNRC18, TNRC6A,
TNRC6B, TNRC6C, TNS2, TOB2, TOE1, TOM1, TOM1L1, TOM1L2, TOMM34, TOMM6, TOP3A, TOP3B, TOP6BL, TOPORS, TOR1AIP1, TOR3A, TP53, TP53BP1, TP53I11, TP53INP2, TP53TG5, TPBG, TPCN1, TPD52L1, TPM1,
TPM3, TPR, TPRA1, TPRN, TRA2B, TRABD, TRAF3, TRAF3IP2, TRAF4, TRAF5, TRAK2, TRAM1L1, TRAM2, TRAPPC10, TRAPPC12, TRAPPC14, TRAPPC2, TRAPPC2B, TRAPPC6B, TRAPPC9, TRDMT1, TRIB1, TRIB3, TRIM15, TRIM21,
TRIM26, TRIM27, TRIM35, TRIM36, TRIM37, TRIM38, TRIM39, TRIM44, TRIM46, TRIM52, TRIM56, TRIM6, TRIM6-TRIM34, TRIM62, TRIM65, TRIM68, TRIM9, TRIO, TRIP10, TRIP12, TRMO, TRMT112, TRMT1L, TRMT2A, TRMU,
TRNAU1AP, TROAP, TRPC4, TRPC7, TRPV2, TSACC, TSC22D1, TSC22D2, TSC22D3, TSC22D4, TSEN15, TSEN2, TSHZ2, TSHZ3, TSKU, TSNAXIP1, TSPAN12, TSPAN15, TSPO, TSTD1, TSTD3P, TTC1, TTC13, TTC19, TTC21A,
TTC23, TTC23L, TTC3, TTC38, TTC39A, TTC7A, TTC9B, TTF1, TTF2, TTI2, TTLL13, TTLL5, TTLL6, TTLL7, TTLL8, TTYH2, TUBA1A, TUBA1B, TUBA1C, TUBB3, TUBD1, TUBG2, TUBGCP6, TUFM, TUFT1,
TULP4, TUSC3, TUT1, TVP23B, TWF2, TXLNG, TXN, TXNDC11, TXNDC12, TXNDC17, TXNIP, TXNRD1, TXNRD2, TYK2, UACA, UAP1, UBA1, UBAC1, UBAP1L, UBASH3B, UBC, UBE2D3, UBE2F, UBE2F-SCLY, UBE2G1,
UBE2H, UBE2K, UBE2L5, UBE2O, UBE2Q2, UBE2Z, UBL3, UBL7, UBOX5, UBQLN1, UBR4, UBR7, UBTF, UCHL5, UCKL1, UGCG, UGP2, UHMK1, UIMC1, ULBP2, ULK3, ULK4, UNC119, UNC45A, UNC50,
UNC5C, UNK, UPF3B, UPK3BL1, UPP1, UPP2, UPRT, UQCC1, UQCC4, UQCR11, UQCRB, UQCRQ, USE1, USF2, USP1, USP11, USP18, USP2, USP20, USP22, USP24, USP27X, USP3, USP30, USP32,
USP33, USP39, USP4, USP43, USP48, USP49, USP53, USP54, USP6NL, USP7, USP8, USP9X, USPL1, UST, UTP14A, UTP25, UTP3, UTP6, UTRN, UTS2, UVRAG, VAC14, VAMP1, VAMP2, VAMP4,
VANGL1, VAPA, VARS1, VARS2, VASH2, VASP, VAV2, VAV3, VCF1, VCL, VCP, VDAC2, VDAC3, VDR, VEGFA, VEZF1, VGLL3, VGLL4, VIM, VLDLR, VMA22, VMAC, VMP1, VPS11, VPS13A,
VPS13B, VPS13C, VPS18, VPS25, VPS29, VPS33A, VPS33B, VPS36, VPS37A, VPS4B, VPS50, VPS51, VPS72, VSIG10, VSNL1, VSTM2B, VTA1, VWA2, VWA3B, VWA7, VWA8, VWDE, WARS1, WASHC4, WASHC5,
WASL, WBP1L, WBP2, WBP4, WDFY2, WDFY3, WDR1, WDR11, WDR20, WDR24, WDR25, WDR26, WDR3, WDR38, WDR43, WDR44, WDR45, WDR55, WDR5B, WDR6, WDR62, WDR70, WDR74, WDR76, WDR77,
WDR82, WDR90, WEE1, WFDC3, WHAMM, WHR1, WHRN, WLS, WNT5A, WRAP53, WSCD1, WSCD2, WTIP, WWTR1, XKR6, XKRX, XPO1, XPO5, XPO6, XPOT, XPR1, XRCC1, XRCC6, YARS1, YARS2,
YBEY, YBX3, YES1, YIF1B, YIPF3, YJU2, YJU2B, YKT6, YPEL5, YRDC, YTHDF1, YWHAE, YWHAZ, ZBED8L, ZBTB1, ZBTB10, ZBTB18, ZBTB2, ZBTB21, ZBTB22, ZBTB24, ZBTB32, ZBTB35, ZBTB37, ZBTB38,
ZBTB42, ZBTB48, ZBTB49, ZBTB5, ZBTB7B, ZBTB7C, ZC2HC1A, ZC3H12C, ZC3H15, ZC3HAV1, ZCCHC12, ZCCHC14, ZCCHC2, ZCCHC24, ZCCHC8, ZCWPW1, ZDHHC13, ZDHHC17, ZDHHC2, ZEB2, ZER1, ZFAND3, ZFAND6, ZFHX3, ZFHX4,
ZFP14, ZFP30, ZFP36L1, ZFP62, ZFP64, ZFP69B, ZFTA, ZFX, ZFYVE19, ZFYVE28, ZFYVE9, ZHX1, ZHX1-C8orf76, ZIC2, ZKSCAN2, ZKSCAN3, ZMAT3, ZMIZ1, ZMPSTE24, ZMYM5, ZMYM6, ZMYND12, ZMYND15, ZMYND8, ZNF107,
ZNF133, ZNF138, ZNF143, ZNF155, ZNF165, ZNF174, ZNF184, ZNF213, ZNF217, ZNF225, ZNF226, ZNF227, ZNF232, ZNF233, ZNF263, ZNF273, ZNF277, ZNF28, ZNF280B, ZNF280C, ZNF281, ZNF283, ZNF285, ZNF3, ZNF30,
ZNF320, ZNF326, ZNF335, ZNF345, ZNF346, ZNF35, ZNF385B, ZNF397, ZNF398, ZNF410, ZNF423, ZNF425, ZNF431, ZNF438, ZNF44, ZNF441, ZNF443, ZNF449, ZNF45, ZNF451, ZNF461, ZNF468, ZNF48, ZNF487, ZNF503,
ZNF512, ZNF518A, ZNF521, ZNF524, ZNF529, ZNF532, ZNF536, ZNF544, ZNF546, ZNF555, ZNF564, ZNF567, ZNF575, ZNF576, ZNF580, ZNF581, ZNF589, ZNF599, ZNF608, ZNF609, ZNF616, ZNF641, ZNF644, ZNF652, ZNF654,
ZNF655, ZNF664, ZNF672, ZNF680, ZNF684, ZNF687, ZNF688, ZNF689, ZNF696, ZNF697, ZNF703, ZNF707, ZNF709, ZNF740, ZNF75D, ZNF76, ZNF761, ZNF765, ZNF768, ZNF775, ZNF786, ZNF790, ZNF799, ZNF800, ZNF808,
ZNF821, ZNF83, ZNF839, ZNF845, ZNF846, ZNF852, ZNF860, ZNF862, ZNF875, ZNF888, ZNF92, ZNHIT2, ZNHIT3, ZNRD2, ZNRF2, ZRANB3, ZSCAN10, ZSCAN20, ZSCAN31, ZSCAN32, ZSWIM7, ZYG11B, ZYX, ZZEF1, ZZZ3
